Organism: Mus musculus
Source: miEAA, MNDR mature

microRNAs (1):
- mmu-miR-223-3p

microRNA set: chronic kidney disease
